# embryonic structure

Organism: Danio rerio
Source: Alliance of Genome Resources curated wild-type expression
Aspect: zebrafish anatomy
Further genes annotated only to more specific terms: 3458

Anatomical structure that is part of the embryo and is comprised of portions of tissue or cells.

Genes expressed here (88):
- mctp1a (multiple C2 domains, transmembrane 1a): (Segmentation:1-4 somites, RNA in situ) PMID:32001375; (Segmentation:20-25 somites, RNA in situ) PMID:32001375
- mctp1b (multiple C2 domains, transmembrane 1b): (Segmentation:20-25 somites, RNA in situ) PMID:32001375; (Segmentation:1-4 somites, RNA in situ) PMID:32001375
- dharma (dharma): (Gastrula:Shield, RNA in situ) PMID:27007149; (Gastrula:Germ-ring, RNA in situ) PMID:27007149; 3 more
- stard8 (StAR related lipid transfer domain containing 8): (Gastrula:50%-epiboly, RT-PCR) PMID:31399345; (Gastrula:Germ-ring, RT-PCR) PMID:31399345; 7 more
- lum (lumican): (Pharyngula:Prim-5, RNA in situ) PMID:37024546; (Larval:Protruding-mouth, RNA in situ) PMID:37024546
- sox10 (SRY-box transcription factor 10): (Larval:Protruding-mouth, RNA in situ) PMID:37484916; (Larval:Day 4, RNA in situ) PMID:37746814
- fabp4a (fatty acid binding protein 4a): (Larval:Day 5, RNA in situ) PMID:37024546; (Larval:Protruding-mouth, RNA in situ) PMID:37024546; 1 more
- raptor: (Larval:Day 4, RNA in situ) PMID:29246861
- hand2 (heart and neural crest derivatives expressed 2): (Pharyngula:Prim-25, RNA in situ) PMID:39858599
- dkk1b (dickkopf WNT signaling pathway inhibitor 1b): (Gastrula:75%-epiboly, RNA in situ) PMID:27007149; (Gastrula:Germ-ring, RNA in situ) PMID:27007149; 3 more
- cdh5 (cadherin 5): (Pharyngula:Prim-5, RNA in situ) PMID:37024546; (Larval:Protruding-mouth, RNA in situ) PMID:37024546
- lxn (latexin): (Larval:Protruding-mouth, RNA in situ) PMID:37024546; (Pharyngula:Prim-5, RNA in situ) PMID:37024546
- crestin (crestin): (Larval:Day 4, RNA in situ) PMID:37746814
- hmgb2b (high mobility group box 2b): (Pharyngula:Prim-5, RNA in situ) PMID:37024546; (Larval:Protruding-mouth, RNA in situ) PMID:37024546
- cndp1 (carnosine dipeptidase 1): (Pharyngula:Prim-5, RNA in situ) PMID:37024546; (Larval:Protruding-mouth, RNA in situ) PMID:37024546
- per3 (period circadian clock 3): (Pharyngula:Prim-25, RNA in situ) PMID:12799078; (Hatching:Pec-fin, RNA in situ) PMID:12799078; 5 more
- epcam (epithelial cell adhesion molecule): (Pharyngula:Prim-5, RNA in situ) PMID:37024546; (Larval:Protruding-mouth, RNA in situ) PMID:37024546
- tacc3 (transforming, acidic coiled-coil containing protein 3): (Gastrula:50%-epiboly, RT-PCR) PMID:31399345; (Blastula:High, RT-PCR) PMID:31399345; 7 more
- cxcr4b (C-X-C motif chemokine receptor 4b): (Larval:Protruding-mouth, RNA in situ) PMID:37024546; (Pharyngula:Prim-5, RNA in situ) PMID:37024546
- chrd (chordin): (Blastula:High, RNA in situ) PMID:21911385
- nusap1 (nucleolar and spindle associated protein 1): (Larval:Protruding-mouth, RNA in situ) PMID:37024546; (Pharyngula:Prim-5, RNA in situ) PMID:37024546
- capn1b (calpain 1, (mu/I) large subunit b): (Segmentation:1-4 somites, RNA in situ) PMID:18265014; (Segmentation:5-9 somites, RNA in situ) PMID:18265014
- dcn (decorin): (Larval:Protruding-mouth, RNA in situ) PMID:37024546; (Pharyngula:Prim-5, RNA in situ) PMID:37024546
- mctp2a (multiple C2 domains, transmembrane 2a): (Segmentation:20-25 somites, RNA in situ) PMID:32001375; (Segmentation:1-4 somites, RNA in situ) PMID:32001375
- urb1 (URB1 ribosome biogenesis homolog): (Pharyngula:Prim-5, RNA in situ) PMID:29246861; (Larval:Day 4, RNA in situ) PMID:29246861
- phgdh (phosphoglycerate dehydrogenase): (Larval:Protruding-mouth, RNA in situ) PMID:37024546; (Pharyngula:Prim-5, RNA in situ) PMID:37024546
- stmn1a (stathmin 1a): (Pharyngula:Prim-5, RNA in situ) PMID:37024546; (Larval:Protruding-mouth, RNA in situ) PMID:37024546
- cthrc1a (collagen triple helix repeat containing 1a): (Larval:Protruding-mouth, RNA in situ) PMID:37024546; (Pharyngula:Prim-5, RNA in situ) PMID:37024546
- cdkl1 (cyclin dependent kinase like 1 (CDC2 related kinase)): (Segmentation:5-9 somites, RNA in situ) PMID:41056017
- matn4 (matrilin 4): (Pharyngula:Prim-5, RNA in situ) PMID:37024546; (Larval:Protruding-mouth, RNA in situ) PMID:37024546
- met (MET proto-oncogene, receptor tyrosine kinase): (Larval:Protruding-mouth, RNA in situ) PMID:37597605
- nrg1 (neuregulin 1): (Larval:Protruding-mouth, RNA in situ) PMID:37484916
- tbx16l (T-box transcription factor 16, like): (Gastrula:Germ-ring, RNA in situ) PMID:27007149; (Gastrula:90%-epiboly, RNA in situ) PMID:27007149; 3 more
- pmp22a (peripheral myelin protein 22a): (Larval:Protruding-mouth, RNA in situ) PMID:37024546; (Pharyngula:Prim-5, RNA in situ) PMID:37024546
- ctnnb2 (catenin, beta 2): (Pharyngula:Prim-5, RNA in situ) PMID:37024546; (Larval:Protruding-mouth, RNA in situ) PMID:37024546
- ndr2 (nodal-related 2): (Blastula:Sphere, RNA in situ) PMID:29140251
- tex2 (testis expressed 2): (Gastrula:50%-epiboly, RT-PCR) PMID:31399345; (Blastula:256-cell, RT-PCR) PMID:31399345; 11 more
- rictorb (RPTOR independent companion of MTOR, complex 2b): (Larval:Day 4, RNA in situ) PMID:29246861
- slc9d1 (solute carrier family 9 member D1): (Blastula:30%-epiboly, RT-PCR) PMID:31399345; (Gastrula:Germ-ring, RT-PCR) PMID:31399345; 7 more
- ren (renin): (Hatching:Long-pec, RNA in situ) PMID:26202224; (Pharyngula:Prim-5, RNA in situ) PMID:26202224
- her4.1 (hairy-related 4, tandem duplicate 1): (Segmentation:20-25 somites, RNA in situ) PMID:36827861
- tpp2 (tripeptidyl peptidase 2): (Blastula:30%-epiboly, RT-PCR) PMID:31399345; (Blastula:1k-cell, RT-PCR) PMID:31399345; 11 more
- etv5b (ETS variant transcription factor 5b): (Gastrula:75%-epiboly, RNA in situ) PMID:30317609
- kif15 (kinesin family member 15): (Larval:Day 5, RNA in situ) PMID:25250533; (Blastula:1k-cell, RNA in situ) PMID:25250533; 4 more
- bmp4 (bone morphogenetic protein 4): (Gastrula:Bud, RNA in situ) PMID:32320685
- mib1 (MIB E3 ubiquitin protein ligase 1): (Segmentation:20-25 somites, RNA in situ) PMID:36827861
- col1a1b (collagen, type I, alpha 1b): (Pharyngula:Prim-5, RNA in situ) PMID:37024546; (Larval:Protruding-mouth, RNA in situ) PMID:37024546
- hic1 (HIC ZBTB transcriptional repressor 1): (Blastula:30%-epiboly, RT-PCR) PMID:31399345; (Gastrula:Germ-ring, RT-PCR) PMID:31399345; 7 more
- hgd (homogentisate 1,2-dioxygenase): (Pharyngula:Prim-5, RNA in situ) PMID:37024546; (Larval:Protruding-mouth, RNA in situ) PMID:37024546
- krt5 (keratin 5): (Larval:Protruding-mouth, RNA in situ) PMID:37024546; (Pharyngula:Prim-5, RNA in situ) PMID:37024546
- krt4 (keratin 4): (Larval:Protruding-mouth, RNA in situ) PMID:37024546; (Pharyngula:Prim-5, RNA in situ) PMID:37024546
- myoc (myocilin): (Pharyngula:Prim-5, RNA in situ) PMID:37024546; (Larval:Protruding-mouth, RNA in situ) PMID:37024546
- galnt6 (UDP-N-acetyl-alpha-D-galactosamine:polypeptide N-acetylgalactosaminyltransferase 6 (GalNAc-T6)): (Gastrula:50%-epiboly, RT-PCR) PMID:31399345; (Blastula:30%-epiboly, RT-PCR) PMID:31399345; 7 more
- frzb (frizzled related protein): (Pharyngula:Prim-5, RNA in situ) PMID:37024546; (Larval:Protruding-mouth, RNA in situ) PMID:37024546
- cfl1 (cofilin 1): (Gastrula:Bud, RNA in situ) PMID:21203473; (Blastula:30%-epiboly, RNA in situ) PMID:21203473
- ncoa6 (nuclear receptor coactivator 6): (Blastula:Sphere, RT-PCR) PMID:31399345; (Gastrula:50%-epiboly, RT-PCR) PMID:31399345; 7 more
- capn2a (calpain 2, (m/II) large subunit a): (Segmentation:5-9 somites, RNA in situ) PMID:18265014; (Segmentation:1-4 somites, RNA in situ) PMID:18265014
- fmoda (fibromodulin a): (Larval:Protruding-mouth, RNA in situ) PMID:37024546; (Pharyngula:Prim-5, RNA in situ) PMID:37024546
- pfn1 (profilin 1): (Pharyngula:Prim-5, RNA in situ) PMID:37024546; (Larval:Protruding-mouth, RNA in situ) PMID:37024546
- vox (ventral homeobox): (Blastula:30%-epiboly, RNA in situ) PMID:18442396
- cyt1 (type I cytokeratin, enveloping layer): (Segmentation:14-19 somites, cDNA clone) PMID:15543604
- sparc (secreted protein, acidic, cysteine-rich (osteonectin)): (Larval:Protruding-mouth, RNA in situ) PMID:37024546; (Pharyngula:Prim-5, RNA in situ) PMID:37024546
- hmgn2 (high mobility group nucleosomal binding domain 2): (Larval:Protruding-mouth, RNA in situ) PMID:37024546; (Pharyngula:Prim-5, RNA in situ) PMID:37024546
- vim (vimentin): (Larval:Protruding-mouth, RNA in situ) PMID:37024546; (Pharyngula:Prim-5, RNA in situ) PMID:37024546
- ventx (VENT homeobox): (Blastula:30%-epiboly, RNA in situ) PMID:18442396
- gpr101 (G protein-coupled receptor 101): (Gastrula:Bud, RNA in situ) PMID:27282544; (Pharyngula:Prim-5, RNA in situ) PMID:27282544; 4 more
- krt91 (keratin 91): (Larval:Protruding-mouth, RNA in situ) PMID:37024546; (Pharyngula:Prim-5, RNA in situ) PMID:37024546
- ndr1 (nodal-related 1): (Blastula:Sphere, RNA in situ) PMID:29140251
- map7d3 (MAP7 domain containing 3): (Blastula:Sphere, RT-PCR) PMID:31399345; (Gastrula:Shield, RT-PCR) PMID:31399345; 7 more
- cast (calpastatin): (Segmentation:1-4 somites, RNA in situ) PMID:18265014; (Segmentation:5-9 somites, RNA in situ) PMID:18265014
- mctp2b (multiple C2 domains, transmembrane 2b): (Segmentation:1-4 somites, RNA in situ) PMID:32001375; (Segmentation:20-25 somites, RNA in situ) PMID:32001375
- foxj1a (forkhead box J1a): (Gastrula:75%-epiboly, RNA in situ) PMID:30317609
- rrm2 (ribonucleotide reductase M2 polypeptide): (Larval:Protruding-mouth, RNA in situ) PMID:37024546; (Pharyngula:Prim-5, RNA in situ) PMID:37024546
- zgc:92380 (zgc:92380): (Pharyngula:Prim-5, RNA in situ) PMID:37024546; (Larval:Protruding-mouth, RNA in situ) PMID:37024546
- ret (ret proto-oncogene receptor tyrosine kinase): (Larval:Protruding-mouth, RNA in situ) PMID:37484916
- hoxd4a (homeobox D4a): (Hatching:Long-pec, RNA in situ) PMID:34518536
- mcm7 (minichromosome maintenance complex component 7): (Larval:Protruding-mouth, RNA in situ) PMID:37024546; (Pharyngula:Prim-5, RNA in situ) PMID:37024546
- cap1 (cyclase associated actin cytoskeleton regulatory protein 1): (Gastrula:Shield, RT-PCR) PMID:31399345; (Blastula:Dome, RT-PCR) PMID:31399345; 11 more
- ccnd1 (cyclin D1): (Larval:Protruding-mouth, RNA in situ) PMID:37597605
- icn2 (ictacalcin 2): (Pharyngula:Prim-5, RNA in situ) PMID:37024546; (Larval:Protruding-mouth, RNA in situ) PMID:37024546
- hoxd13a (homeobox D13a): (Hatching:Long-pec, RNA in situ) PMID:34518536
- si:ch211-251b21.1 (si:ch211-251b21.1): (Pharyngula:Prim-5, RNA in situ) PMID:37024546; (Larval:Protruding-mouth, RNA in situ) PMID:37024546
- tek (TEK tyrosine kinase, endothelial): (Larval:Protruding-mouth, RNA in situ) PMID:38235293
- fgfr1a (fibroblast growth factor receptor 1a): (Gastrula:75%-epiboly, RNA in situ) PMID:30317609
- scinla (scinderin like a): (Larval:Protruding-mouth, RNA in situ) PMID:37024546; (Pharyngula:Prim-5, RNA in situ) PMID:37024546
- eya1 (EYA transcriptional coactivator and phosphatase 1): (Gastrula:Bud, RNA in situ) PMID:37510276
- itgb1b (integrin subunit beta 1b): (Larval:Protruding-mouth, RNA in situ) PMID:38235293
- angpt1 (angiopoietin 1): (Larval:Protruding-mouth, RNA in situ) PMID:38235293

Identifier: ZFA:0001105
Synonyms: embryonic structures
Parent terms: is a anatomical structure; part of whole organism
Child terms with annotated genes: Kupffer's vesicle (211); epiblast (82); forerunner cell group (152); hatching gland (274); margin (278); otic vesicle (1172); presumptive segmental plate (51); polster (378); presumptive forebrain (7); proneural cluster (10); shield (121); tail bud (834); EVL (208); yolk syncytial layer (619); germ ring (354); hypoblast (222); liver primordium (32); presumptive brain (39); presumptive midbrain (3); pancreas primordium (87); presumptive cephalic mesoderm (18); presumptive spinal cord (1); presumptive hindbrain (8); presumptive telencephalon (89); presumptive diencephalon (128); DEL (47); presumptive structure (313); blastodisc (338); blastoderm (364); presumptive midbrain hindbrain boundary (7); presumptive rhombomere 1 (27); presumptive rhombomere 2 (31); presumptive rhombomere 7 (13); presumptive rhombomere 6 (21); presumptive rhombomere 5 (34); presumptive rhombomere 4 (51); presumptive rhombomere 3 (39); presumptive rhombomere 8 (10); presumptive floor plate (15); neurogenic placode (923); presumptive intervening zone (5); pancreatic bud (152); pectoral fin field (33); swim bladder bud (58); presumptive preglomerular region (2); presumptive ventral entopeduncular nucleus (2)
